Organism: Homo sapiens
Source: Harmonizome dataset ChEA Transcription Factor Binding Site Profiles
Set type: transcription factor binding site profile
Association: gene-transcription factor binding site profile associations from low-throughput or high-throughput transcription factor functional studies
Measurement: association by data aggregation

Genes (37):
ARGFXP2, ARHGEF15, ARRDC2, CCL2, CDH13, CEACAM21, CHD3, CMTM4, CNOT3, DHRS7B, EPS15L1, FLCN, FOXF1, HAS3, HCCAT5, HES7, KDM6B, LYZL6, MEGF8, MIR371A, NOG, P2RY11, PPP4R1, PSMD7, RAB27B,
RALBP1, SHBG, SLC39A11, TANGO6, TBX21, TCF3, TNK1, TOX3, TRIM16, VEZF1, WNT3, ZMYND15

Set: STAT6-21828071-BEAS2B-HUMAN
Study: PMID:21828071
